Organism: Homo sapiens
Source: GenCC gene-disease validity submissions

Genes (1):
- ARX (aristaless related homeobox): strong (x-linked, PanelApp Australia) PMID:19738637 PMID:21496008

Disease: developmental and epileptic encephalopathy, 1
Identifier: MONDO:0010632
